Gene list: positive regulation of dendrite morphogenesis (GO:0050775)
Species: Caenorhabditis elegans
Database: WormEnrichr library Coexpression Predicted GO Biological Process 2018
Set type: genes predicted for the term from their co-expression with genes already linked to it

Genes (200):
lad-2, mab-20, let-2, aat-3, cpna-5, tln-1, unc-44, asd-2, rgl-1, twf-2, egl-44, zfh-2, ptp-3, chd-3, ttx-1, gldi-7, gck-4, hbl-1, dre-1, col-121, nid-1, ddr-1, sdpn-1, mel-11, mps-2,
exc-7, grdn-1, zoo-1, twk-31, egl-46, pat-4, che-2, F43B10.1, unc-16, ftt-2, emb-9, F47G4.4, C56G2.4, gap-2, unc-70, pac-1, ebax-1, sym-2, ten-1, jph-1, atf-2, mig-15, atgp-1, sax-3, lin-11,
gpb-1, cbp-1, R09E10.5, kin-29, ceh-6, nsy-4, lin-17, spc-1, lit-1, cam-1, lgc-27, lrch-1, plx-1, smp-1, syg-1, mig-10, epi-1, tsp-14, zag-1, unc-82, blmp-1, zfp-1, unc-5, set-30, ptrn-1,
let-4, set-16, tub-2, F54D1.6, eps-8, T04B8.5, lrk-1, unc-73, col-76, src-1, ver-3, toca-1, apl-1, unc-115, myrf-2, rbc-1, dgn-1, egl-19, let-268, dlg-1, syd-1, ceh-34, vab-10, slo-1, aex-3,
col-99, lrp-2, mks-3, unc-68, lam-1, bbs-2, lgl-1, crb-1, pros-1, unc-33, unc-6, nphp-1, lin-10, jac-1, efn-2, hch-1, tol-1, unc-53, sup-12, ast-1, hst-3.2, cfi-1, ajm-1, F26E4.3, dpy-17,
cwn-2, acy-3, sdn-1, B0198.3, lam-2, unc-3, magi-1, let-526, vab-3, ikb-1, dys-1, syg-2, daf-19, jmjd-3.1, pat-2, bicd-1, lin-59, apa-2, rpm-1, ccep-290, mig-6, ceh-22, gid-2, aqp-2, dsh-1,
dyf-1, deb-1, tnt-3, sma-1, nhr-3, alg-1, nab-1, twk-11, mapk-15, cdh-4, Y67D8C.9, ceh-48, fmi-1, afd-1, sqt-3, egl-30, shn-1, dep-1, madd-2, unc-36, klc-2, uig-1, hlb-1, che-3, cdh-3,
sup-37, rhgf-2, F11E6.8, osm-12, pha-2, snf-1, clec-78, bug-1, par-1, syd-2, F14B4.1, unc-14, exc-5, unc-112, acy-1, rrc-1, lim-7, ldb-1, unc-86, hmr-1, vab-1, plx-2, frm-2, unc-83, sma-9
